interleukin-17E receptor binding
Homo sapiens, Gene Ontology annotations

Binding to an interleukin-17E receptor.

Identifier: GO:0030380
Parent terms: is a cytokine receptor binding
Aspect: molecular function
Evidence codes: TAS traceable author statement

Genes annotated directly (1):
- IL25 (interleukin 25): enables, TAS PMID:11058597
